deoxycytidyl transferase activity
Macaca mulatta, Gene Ontology annotations

Catalysis of the insertion of a dCMP residue opposite a template abasic site in DNA.

Identifier: GO:0017125
Parent terms: is a nucleotidyltransferase activity
Aspect: molecular function
Evidence codes: IBA biological aspect of ancestor; IEA electronic annotation

Genes annotated directly (1):
- REV1 (REV1 DNA directed polymerase): enables, IEA; IBA
